# ZFP281 27345836 Chip-Seq ESCs Mouse

Organism: Mus musculus
Source: Enrichr library ChEA 2022
Set type: target genes near binding peaks of a transcription factor in ChIP experiments
Resource: https://maayanlab.cloud/chea3/

Genes (1646):
A4galt, Aamp, Aanat, Aarsd1, Aatk, Abca1, Abi2, Abl2, Acap1, Acin1, Ackr5, Acsl5, Actb, Actg1, Actn4, Actr10, Actr1b, Actr2, Actr3, Acvr1b, Adam19, Adamts18, Adamts1, Adamts6, Adamtsl4,
Adamtsl5, Adcy10, Adcy5, Adcy6, Adnp, Adora1, Adrb1, Aff4, Aftph, Agap1, Agap2, Agfg1, Agpat3, Agpat4, Agpat5, Agrn, Ahdc1, Ahi1, Ahnak, Akap11, Akap12, Akap6, Aldh2, Aldh9a1, Alg13,
Alkbh2, Alx1, Amh, Amigo1, Amn, Ank3, Ankfy1, Ankmy1, Ankrd13b, Anxa13, Anxa6, Ap1b1, Ap4s1, Apba1, Hap1, Aprt, Aqp5, Arap1, Arfgef1, Arhgap19, Arhgap28, Arhgap30, Arhgap9, Arhgdig, Arhgef1,
Arhgef15, Arhgef4, Arhgef5, Arid1a, Arid1b, Arid3a, Arid3b, Arid5b, Ark2c, Arl4c, Arl5a, Arpc2, Arrb2, Arrdc3, Arsa, Arsg, Asb1, Asb8, Asgr1, Asnsd1, Astn1, Atad1, Atcay, Atf4, Atoh7,
Atp12a, Atp1b1, Atp2b1, Atp2c2, Atxn1, Atxn10, Atxn2l, Atxn7, Atxn7l3, Auts2, B3gat2, B3gnt7, B4galnt1, B4galnt2, B4galt3, B4galt6, Bace1, Bag2, Bahcc1, Baiap2, Banp, Batf3, Baz1a, Baz2a, Baz2b,
Bbx, Bcdin3d, Bckdha, Bcl11a, Bcl11b, Bcl2, Bcl3, Bcl6, Bcl9l, Bclaf1, Bcor, Bcorl1, Bcr, Bdnf, Bend3, Bend6, Birc2, Bivm, Bmf, Bmi1, Bmp4, Bmp8b, Bmpr2, Boll, Brpf1,
Bsg, Btbd7, Btg1, Btg3, Btn2a2, Bub1b, Bzw1, C1ql4, Cabp2, Cabp7, Cacna1a, Cacna1d, Cacna1i, Cacna2d3, Cacnb1, Cacnb3, Cacng2, Cacng4, Cacng8, Cadm1, Cadm3, Calhm1, Camk1d, Camk2b, Camk2n1,
Camk2n2, Caskin1, Casp8, Casq1, Catsper1, Cbln3, Cbr3, Cbs, Cbx1, Cbx4, Cbx7, Cbx8, Ccar1, Ccdc134, Ccdc141, Ccdc28a, Ccdc6, Ccdc68, Ccdc85c, Ccdc93, Ccna2, Ccnb1, Ccnd1, Ccnd2, Ccnd3,
Ccno, Ccnyl1, Ccr6, Cd151, Cd274, Cd55, Cd63, Cdc42bpa, Cdc42ep1, Cdc42ep4, Cdc42se2, Cdc6, Cdca3, Cdh10, Cdh24, Cdh7, Cdk17, Cdk18, Cdk19, Cdk2, Cdk4, Cdk5r2, Cdk6, Cdk8, Cdk9,
Cdx1, Cdyl, Cebpa, Cep135, Cerk, Cfl1, Cflar, Cggbp1, Cgn, Chchd10, Chd3, Chmp6, Chrm1, Chst12, Chsy1, Chsy3, Cic, Cisd1, Cited2, Cited4, Ckap4, Clasp1, Clcf1, Cldn4, Cldn7,
Cldn9, Clic1, Clk1, Cltb, Cltc, Cmtm6, Cnih2, Cnn3, Cnot2, Cnot6l, Cntfr, Cntn1, Cntnap1, Cntnap2, Col13a1, Col1a1, Col27a1, Col2a1, Col5a3, Col6a2, Cops3, Cops7b, Cox11, Cox17, Cox4i2,
Cox6b2, Cox6c, Coxfa4l2, Cplx2, Cpne5, Cpsf6, Cpsf7, Cpt1b, Crabp2, Creb1, Crhr1, Crip1, Crkl, Crlf1, Crlf2, Crmp1, Csad, Csnk1a1, Csnk1d, Csnk1e, Cspp1, Csrnp1, Csrnp3, Csrp1, Ctdsp1,
Ctdsp2, Cthrc1, Ctps2, Ctsg, Cul3, Cul9, Cux1, Cxcl12, Cxcr4, Cxxc5, Cyb5r1, Cyfip2, Cyp11a1, Cyp1b1, Cyp26c1, Cyp46a1, Dab1, Dab2, Dact2, Dapl1, Dbi, Dbndd2, Dbp, Dcaf11, Dcaf5,
Dcaf8, Dchs1, Dcp1a, Dcun1d4, Ddit4, Ddr1, Ddx1, Ddx21, Ddx5, Ddx50, Def6, Dek, Dennd1a, Dennd1b, Dgka, Dgkh, Dhx30, Dhx9, Dicer1, Dio3, Dip2a, Dlk1, Dlx4, Dmkn, Dmrtb1,
Dnajb5, Dnajc21, Dnajc7, Dock10, Dok6, Gpt, Dpep2, Dpm2, Dpysl2, Dpysl5, Drc8, Dtl, Dtx1, Dus3l, Dusp18, Dusp26, Dusp3, Dusp4, Dusp6, Dydc2, Dynll2, Dyrk1a, Dyrk2, Dyrk3, Dysf,
Dzip1, E2f3, Ecel1, Echdc1, Echdc2, Ect2, Eda, Edem3, Eef2, Efhd1, Efnb2, Efr3b, Egfl7, Egr2, Egr3, Ehbp1, Ehmt2, Eid3, Eif2ak2, Eif2d, Eif3j1, Eif4b, Eif4e, Eif4e2, Elfn1,
Elfn2, Elk4, Ell2, Emb, Emilin1, En1, Enah, Enpp2, Epas1, Hlf, Epha10, Epha2, Epha4, Ephb2, Ephb4, Eral1, Erbb3, Ergic1, Esrp1, Esrp2, Erf, Etv1, Etv2, Etv4, Ewsr1, Eya2,
Eya4, F2rl1, F5, Fabp7, Faf2, Faim2, Fam131a, Fam135a, Fam13c, Fam168b, Fam169a, Fam171a2, Fam178b, Fam43a, Fancg, Fanci, Fas, Fasn, Fastkd5, Fbf1, Fblim1, Fbln1, Fbxl16, Fbxl2, Fbxo22, Fbxo41,
Fbxo44, Fbxo5, Fbxo6, Fbxo7, Fermt2, Fev, Fezf1, Fgd1, Fgf11, Fgf18, Fgf4, Fgf9, Fgfr1, Fhl3, Fign, Fignl1, Fip1l1, Fkbp1a, Fkbp2, Fkbp5, Flrt2, Flrt3, Fmn2, Fmnl2, Fmnl3,
Fn1, Fndc3b, Folr1, Fos, Fosl2, Foxa1, Foxa2, Foxd1, Foxd3, Foxf2, Foxg1, Foxh1, Foxj1, Foxl1, Foxn2, Foxo3, Foxo6, Foxp4, Foxr2, Frmd6, Frmpd1, Frrs1, Frs2, Fscn1, Fst,
Fut7, Fut8, Fxn, Fzd10, Fzd2, Fzd5, Fzd7, Fzd8, Fzd9, G0s2, G3bp1, Gabbr2, Gabpa, Gabrb2, Gadd45b, Gadd45g, Galnt9, Gap43, Gapvd1, Gas2l1, Gbp6, Gbx1, Gbx2, Gcc2, Gclm,
Gcsh, Gdf11, Gdf5, Gdf6, Gdnf, Gemin4, Gfra2, Ggnbp2, Ggt5, Ggta1, Git1, Gja1, Gjc1, Gli1, Gli2, Gli3, Glis2, Glis3, Glrx, Glud1, Glul, Gmnn, Gng13, Gngt2, Gnpnat1,
Golm1, Got1, Gpam, Gpatch8, Gpc1, Gpc4, Gpd1l, Gpr35, Gpr45, Gprc5b, Gprc5c, Gps2, Gpsm3, Gpx4, Grb10, Grb7, Grid1, Grid2ip, Grin2c, Grip1, Grm2, Grm4, Grsf1, Gsc, Gse1,
Gsx2, Gtf2b, Gtf2i, Gtf3c6, Gypa, Gys1, Hapln3, Has2, Has3, Hbegf, Hbp1, Hcfc2, Hcn2, Hdgf, Helz, Herc4, Hes1, Hes5, Hes7, Hexim2, Hira, Hivep1, Hivep2, Hivep3, Hmga1,
Hmga2, Hnrnpa0, Hnrnpc, Hnrnph1, Hnrnpu, Homez, Hoxa9, Hoxb1, Hoxb2, Hoxb3, Hoxb4, Hoxb5, Hoxb6, Hoxb7, Hoxb9, Hoxc11, Hoxc12, Hoxc4, Hoxc6, Hoxc9, Hoxd11, Hoxd12, Hoxd4, Hoxd9, Hpn,
Hps1, Hrk, Hs3st3b1, Hs6st1, Hsd11b2, Hsf2, Hsp90aa1, Hspa12b, Hspa4, Hspbap1, Hspe1, Hspg2, Htr1a, Huwe1, Hyal3, Id1, Id2, Idh1, Idh3b, Ier2, Iffo2, Ifi30, Ifrd1, Igf2bp1, Igfbp2,
Igfbp5, Igsf3, Igsf8, Igsf9, Igsf9b, Ikzf1, Ikzf3, Il11, Il15ra, Il17b, Il17f, Il17ra, Il18bp, Il1rl2, Ildr2, Impa2, Inhbb, Inhbc, Ino80d, Inpp5a, Insl3, Ints3, Ipo9, Irf1, Irx1,
Irx3, Irx4, Isg15, Itga5, Itgb7, Itih4, Bri3, Itpk1, Itpr3, Jak2, Jarid2, Jph1, Jph3, Jph4, Junb, Jund, Jup, Kank2, Kat2b, Kazald1, Kcnab3, Kcnb1, Elk3, Kcnip2, Kcnj10,
Kcnj4, Kcnk13, Kcnk5, Kcnk9, Kcnmb4, Kcnq2, Kcnt2, Kcnu1, Kctd1, Kctd12, Kctd17, Kdelr3, Kdm2b, Kdm2a, Kdm4b, Kdm5b, Kdm5c, Kdm6b, Kif13b, Kif14, Kif1a, Kif21b, Kif26b, Klc2, Klf10,
Klf16, Klf4, Klf7, Klk13, Mafa, Kpnb1, Krt18, L3mbtl3, Lactb2, Lama4, Lama5, Lamc2, Laptm4a, Laptm5, Lasp1, Lcorl, Ldb1, Ldha, Lef1, Lefty1, Lemd1, Leo1, Lfng, Lgals1, Lgr6,
Lhx1, Lhx2, Lhx8, Lhx9, Lif, Lin28a, Lin28b, Lin7b, Lin9, Lmod1, Lmx1a, Lmx1b, Lonrf3, Lpgat1, Lpin1, Sap25, Lrfn5, Lrig3, Lrp2, Lrp5, Lrrc15, Lrrc20, Lrrc23, Lrrc25, Lrrc26,
Lrrc8c, Lrrn2, Lrrn3, Lrtm2, Lrwd1, Lsm12, Lsm4, Lst1, Lta4h, Ltbp2, Ltbp3, Luc7l3, Ly6e, Ly75, Ly96, Lypd1, Lysmd1, Mab21l2, Macf1, Madcam1, Maml3, Man1a2, Gck, Map4k4, Map6d1,
Mapk12, Mapk13, Mapk15, Mapk4, Mapkapk2, Ebf3, Mapt, Marcks, Mat2b, Matk, Maz, Mbd3, Mbd6, Mc5r, Mcl1, Mdfi, Mdk, Mdm2, Mdm4, Mecom, Megf8, Meis1, Meis2, Memo1, Metap2,
Mex3a, Mex3d, Mfap3l, Mgat5, Mical1, Micall1, Mid1ip1, Midn, Mier2, Mier3, Mif4gd, Miox, Mlana, Mlec, Mlh3, Mllt10, Mllt11, Mllt6, Mmd2, Mmp11, Mme, Mmp14, Mmp17, Mmrn2, Mnat1,
Mnt, Mos, Morf4l1, Morn3, Pfn2, Mpg, Mpp2, Mpp3, Mpped2, Mrap2, Mrc2, Mreg, Mrpl10, Msc, Msh6, Msi1, Msi2, Msl1, Msl2, Msx2, Mt3, Mta2, Mag, Mthfd1, Mtmr9,
Mtss1, Muc20, Mus81, Mustn1, Mxd3, Mxi1, Mybl1, Mybl2, Mybph, Mycn, Myh10, Myl6b, Myl7, Mylip, Myo18a, Myo1a, Myo1c, Myo1e, Myog, Myt1, Myt1l, Nab1, Nab2, Nags, Nans, Nat14,
Nav1, Nbeal1, Ncaph, Ncaph2, Nck2, Nckap5, Ncoa2, Ncor1, Ncor2, Ndrg1, Ndrg2, Nek6, Neurod2, Neurog1, Neurog3, Nf1, Nf2, Nfam1, Nfatc1, Nfatc4, Nfib, Nfic, Nfkbia, Nherf1, Nipbl,
Nkx2-3, Nkx6-3, Nlgn2, Nlrc5, Nmnat2, Nmt2, Nmur1, Nnt, Nodal, Myc, Nos2, Nostrin, Notch2, Notch4, Nova2, Npas1, Npas2, Npc1, Npc2, Npepps, Nppa, Cnp, Npr2, Npr3, Nr0b1,
Nr1d1, Nr2e1, Nr2f1, Nr2f2, Nr3c1, Nr4a1, Nr4a2, Nrg1, Nrg2, Nrp2, Nrxn2, Nsd1, Nsl1, Nsmce4a, Nt5dc2, Ntf3, Ntn1, Nuak1, Nucks1, Nudt3, Nuf2, Nufip2, Numb, Nxph3, Nxph4,
Nynrin, Obscn, Ogdhl, Ogfrl1, Oit3, Olig2, Onecut3, Oplah, Optc, Osbpl10, Osbpl1a, Osbpl8, Osm, Ostm1, Otx1, Otx2, Ovol2, P4hb, Pacsin1, Pacsin3, Paip1, Palm, Pan3, Pank3, Papola,
Papss1, Paqr8, Pard6b, Pard6g, Parn, Parp6, Parvb, Parvg, Patl1, Patz1, Pax6, Paxip1, Pcbp4, Pcdh1, Pcdh10, Pcdh8, Pcdh9, Pcdhgc4, Pcdhgc5, Pcgf2, Pcnt, Pcsk2, Pcsk4, Pdcd1, Pde12,
Pdgfa, Pdgfb, Pdgfc, Pdgfra, Pdia6, Pdlim4, Pdlim7, Peli1, Pelp1, Pex10, Pfdn4, Pfn1, Pgap1, Pgbd5, Phc1, Phf12, Phf13, Phf21b, Phf23, Phlda2, Phlda3, Phyhd1, Pid1, Pigv, Pik3c2b,
Pik3cd, Pik3r1, Pik3r4, Pim3, Pitpnc1, Pitx2, Pkdcc, Pkn2, Pknox2, Pla2g7, Plac8, Pld5, Plekha2, Plekhb1, Plekhg5, Plin2, Plin3, Plk5, Pltp, Plvap, Plxnb2, Pmaip1, Pnma1, Pnn, Pnpla6,
Podn, Podnl1, Podxl, Polr1e, Polr2a, Polr3e, Pou3f2, Pou5f1, Ppia, Ppic, Ppm1a, Ppm1g, Ppp1r14b, Ppp1r15b, Ppp1r1b, Ppp1r9b, Ppp2r2a, Ppp2r2b, Prdm12, Prdx6, Prkar1a, Prkca, Prkd2, Prmt8, Proca1,
Prop1, Prpf39, Prpf40b, Prph, Prr12, Prr5, Prrg2, Prrt1, Prss50, Prtn3, Psmd3, Psmg4, Psors1c2, Ptbp1, Ptch1, Ptger4, Ptges3, Pth1r, Ptk7, Ptma, Ptpn12, Ptpn3, Ptpn5, Ptpn9, Ptprn,
Ptprs, Puf60, Pxdn, Pycr2, Qprt, Qsox1, R3hdm1, Rab11a, Rab11fip4, Rab20, Rab21, Rab2b, Rab3ip, Rabep2, Rabggta, Racgap1, Rai1, Ralgps2, Ramp2, Ranbp2, Rap1b, Raph1, Rapsn, Rara, Rarg,
Rasal2, Rasgrp2, Rasgrp4, Rasl10a, Rassf2, Rassf3, Rassf5, Rassf7, Rb1cc1, Rbbp5, Rbbp6, Rbck1, Rbl2, Rbm34, Rbx1, Rc3h1, Rcc1, Rcor1, Rcor2, Rcor3, Rcsd1, Rec8, Rell2, Reln, Resp18,
Rev1, Rfx2, Rfx4, Rfx8, Rgl2, Rhbdf2, Rhbdl3, Rhd, Rhob, Rhobtb1, Rhobtb3, Rhof, Rictor, Rims1, Rims2, Rin1, Rin3, Ripk3, Rnasel, Rnd1, Rnd3, Rnf10, Rnf112, Rnf125, Zfp36,
Rnf144b, Rnf145, Rnf2, Rnf207, Rnf32, Rnf5, Rnf8, Rock1, Rpap1, Rpl13a, Rpl19, Rpl32, Rpl36, Rpl38, Rpl7, Rpp14, Rprm, Rps10, Rps4x, Rptor, Rragd, Rreb1, Rsph4a, Rspo3, Rtn2,
Rtn4, Rtn4rl1, Rtp3, Rundc3a, S100a6, Cabp1, Sacm1l, Sall1, Sap30, Sash1, Satb1, Sav1, Sbno2, Scarb2, Scgn, Scn8a, Scrt1, Scrt2, Scyl3, Sdccag8, Sdhc, Sec16a, Sec63, Sema4a, Sema4b,
Sema4c, Sema4g, Senp3, Sephs1, Serpine1, Serpinh1, Sertad2, Setbp1, Setd7, Wbp4, Sfmbt1, Sfn, Sp5, Sgca, Sgk1, Sgk3, Sgms1, Sgpp2, Sgsm2, Sgsm3, Sh2b3, Sh3bp1, Sh3bp4, Sh3pxd2b, Shank1,
Shank3, Shc1, Shc2, Shc4, Shf, Shh, Shmt2, Shroom4, Sim1, Sin3a, Sirpa, Slain1, Slc12a4, Slc12a5, Slc13a2, Slc16a11, Slc16a3, Slc16a9, Slc17a9, Slc19a3, Slc1a7, Slc20a1, Slc25a1, Slc25a19, Slc25a36,
Slc25a37, Slc25a4, Slc2a4, Slc2a8, Slc30a10, Slc35b2, Slc35d3, Slc35e4, Slc35f5, Slc38a2, Slc41a1, Slc45a3, Slc4a2, Slc4a3, Slc6a1, Slc6a4, Slc6a5, Slc6a7, Slc6a9, Slc7a1, Slc9a2, Slc9a6, Slco5a1, Slfn5, Slitrk5,
Slmap, Smad5, Smad7, Smarca4, Smarcad1, Smarcd1, Smarcd2, Smchd1, Smg7, Smndc1, Smoc1, Smtn, Smtnl2, Snai1, Snapc2, Snrnp70, Snrpa, Snx18, Soat1, Socs1, Socs2, Socs3, Socs7, Sohlh1, Sorcs2,
Sos1, Sost, Sox11, Sox12, Sox14, Sox15, Sox17, Sox21, Sox4, Sox7, Sox9, Sp1, Sp3, Sp4, Sp8, Spag7, Sparc, Spata13, Spata20, Spata24, Spc24, Speg, Spen, Sphk1, Spint1,
Spn, Spo11, Spop, Spred2, Spred3, Spry4, Sptlc1, Sqstm1, Srebf2, Srgap2, Srgap3, Srr, Ssbp2, Ssbp3, Sstr2, St3gal1, St3gal2, St8sia1, Stac2, Stat3, Stat6, Stau2, Stc2, Stip1, Stk10,
Stk11, Stk11ip, Stk35, Stmn2, Sulf2, Sult4a1, Sumo3, Supt6, Supv3l1, Susd4, Suz12, Syt2, Syt8, Taar5, Tac4, Tacc1, Tada1, Taf8, Tagln2, Tanc2, Taok1, Tatdn2, Tbata, Tbc1d9b, Tbkbp1,
Tbl1x, Tbl1xr1, Tbrg4, Tbx18, Tbx2, Tbx3, Tcea3, Tcf25, Tcf3, Tcf7, Tcf7l1, Tektl1, Tex14, Tfg, Tgif1, Tgm1, Tgm2, Thap4, Thbs1, Thnsl2, Thra, Tial1, Timeless, Timm44, Tlcd1,
Tle2, Tle6, Tlx2, Tm9sf3, Tmc5, Tmc6, Tmc8, Tmco1, Tmem107, Tmem108, Tmem119, Tmem151b, Tmem163, Tmem19, Tmem191, Tmem192, Tmem220, Tmem231, Tmem26, Tmem40, Tmem50b, Tmem63a, Tmem9, Tmpo, Tmprss9,
Tmsb10, Tnfaip6, Tnfaip8l2, Tnfsf13, Tnfsfm13, Tnik, Tnk1, Tnk2, Tnks2, Tnrc18, Tnrc6b, Tnrc6c, Tob1, Tob2, Topors, Tor1aip2, Tor3a, Tox3, Tpm2, Tppp, Tpr, Traf4, Trak2, Tram1, Trap1,
Trappc3, Treml2, Trib1, Trim25, Trim27, Trim35, Trim41, Trim7, Trim71, Trim8, Trip12, Trip6, Trps1, Tsc22d1, Tshz3, Tsn, Tspan32, Tssc4, Tst, Ttc12, Ttc17, Ttll1, Ttpa, Ttyh2, Tuba1a,
Tuba1c, Tuba4a, Tubb6, Tubg2, Tug1, Tusc1, Tusc2, Twsg1, Tyro3, U2af1, Uba3, Uba6, Ubap2, Ube2b, Ube2f, Ube2g1, Ube2n, Ube2v1, Ube2w, Ube2z, Ubr7, Ubtf, Uchl1, Uck2, Ucn,
Ucp2, Uhrf1, Unc119b, Unc13a, Unc5a, Unc5b, Unc80, Unk, Upf2, Upp1, Usf1, Usp22, Usp38, Usp48, Ust, Uts2, Vangl2, Vat1, Vav2, Vax1, Vcan, Vgll2, Vpreb1a, Vpreb3, Vps26a,
Wasf1, Wdfy3, Wdr12, Wdr75, Wdr86, Wfdc1, Wfikkn1, Wfikkn2, Wnk4, Wnt1, Wnt10a, Wnt2b, Wnt5a, Wnt6, Wnt9a, Wsb2, Wtap, Xkr4, Xpo7, Yipf1, Yipf5, Yod1, Ywhae, Ywhag, Ywhaq,
Ywhaz, Yy1, Zbed3, Zbed6, Zbtb12, Zbtb16, Zbtb17, Zbtb2, Zbtb34, Zbtb38, Zbtb4, Zbtb7a, Zbtb7b, Zc3h10, Zc3h12a, Zc3h3, Zc3h6, Zc3h7b, Zdhhc18, Zdhhc19, Zdhhc22, Zdhhc23, Zeb1, Zeb2, Zfand5,
Zfhx3, Zfp36l1, Zfp36l2, Zfp62, Zfyve28, Zglp1, Zhx2, Zic2, Zic3, Zic5, Zmiz1, Zmym2, Zmynd8, Znrf4, Zscan10, Zscan2, Zswim4, Zswim7

Study: PMID:27345836
